Organism: Homo sapiens
Source: miEAA, GO Annotations indirect mature

microRNAs (107):
- hsa-miR-513b-3p
- hsa-miR-7107-5p
- hsa-miR-5589-5p
- hsa-miR-4724-5p
- hsa-miR-4436b-3p
- hsa-miR-526b-3p
- hsa-miR-6848-3p
- hsa-miR-6826-3p
- hsa-miR-520c-3p
- hsa-miR-20a-5p
- hsa-miR-4446-5p
- hsa-miR-6873-3p
- hsa-miR-106a-5p
- hsa-miR-302b-3p
- hsa-miR-1322
- hsa-miR-365b-5p
- hsa-miR-3171
- hsa-miR-922
- hsa-miR-5695
- hsa-miR-150-5p
- hsa-miR-329-3p
- hsa-miR-122-5p
- hsa-miR-8052
- hsa-miR-4692
- hsa-miR-4707-3p
- hsa-miR-520h
- hsa-miR-5571-5p
- hsa-miR-3183
- hsa-miR-186-3p
- hsa-miR-93-5p
- hsa-miR-6735-5p
- hsa-miR-512-3p
- hsa-miR-3119
- hsa-miR-519e-5p
- hsa-miR-20b-5p
- hsa-miR-520a-3p
- hsa-miR-100-5p
- hsa-miR-192-5p
- hsa-miR-186-5p
- hsa-miR-520e-3p
- hsa-miR-6847-5p
- hsa-miR-106b-5p
- hsa-miR-6128
- hsa-miR-7110-3p
- hsa-miR-373-3p
- hsa-miR-4731-5p
- hsa-miR-6516-3p
- hsa-miR-6817-3p
- hsa-miR-875-3p
- hsa-miR-6757-3p
- hsa-miR-6778-3p
- hsa-miR-6828-5p
- hsa-miR-520d-3p
- hsa-miR-520b-3p
- hsa-miR-1272
- hsa-miR-21-5p
- hsa-miR-6843-3p
- hsa-miR-6887-3p
- hsa-miR-877-3p
- hsa-miR-519d-3p
- hsa-miR-515-5p
- hsa-miR-647
- hsa-miR-760
- hsa-miR-323a-5p
- hsa-miR-1299
- hsa-miR-302e
- hsa-miR-2467-3p
- hsa-miR-3679-3p
- hsa-miR-362-3p
- hsa-miR-372-3p
- hsa-miR-6807-5p
- hsa-miR-196a-3p
- hsa-miR-7843-5p
- hsa-miR-935
- hsa-miR-302d-3p
- hsa-miR-17-5p
- hsa-miR-629-3p
- hsa-miR-6795-3p
- hsa-miR-4723-3p
- hsa-miR-7-5p
- hsa-miR-3199
- hsa-miR-6892-3p
- hsa-miR-519d-5p
- hsa-miR-4632-5p
- hsa-miR-411-3p
- hsa-miR-4438
- hsa-miR-379-3p
- hsa-miR-4761-5p
- hsa-miR-1197
- hsa-miR-7151-3p
- hsa-miR-548au-3p
- hsa-miR-4514
- hsa-miR-218-5p
- hsa-miR-1228-3p
- hsa-miR-3682-5p
- hsa-miR-6079
- hsa-miR-302a-3p
- hsa-miR-671-5p
- hsa-miR-302c-3p
- hsa-miR-6879-5p
- hsa-miR-520g-3p
- hsa-miR-4257
- hsa-miR-365a-5p
- hsa-miR-1234-3p
- hsa-miR-4688
- hsa-miR-6769b-3p
- hsa-miR-335-5p

microRNA set: positive regulation of potassium ion transmembrane transporter activity (GO:1901018)
